Relations of Homo sapiens PRKCG in curated interaction databases, through Pathway Commons

PRKCG interacts with AFAP1 (BioGRID/HPRD) [PMID 12134071]; AIFM1 (IntAct/BioGRID) [PMID 31980649]; ANXA7 (HPRD) [PMID 11278415]; APP (BioGRID) [PMID 21832049]; ARHGEF25 (BioGRID) [PMID 20395553]; ARHGEF7 (BioGRID) [PMID 29167402]; BAG2 (IntAct/BioGRID) [PMID 31980649]; CASR (BioGRID/HPRD) [PMID 9694886]; CCHCR1 (IntAct/BioGRID/HPRD) [PMID 16713569]; CD5 (HPRD) [PMID 11123317]; CDC37 (IntAct/BioGRID) [PMID 31980649]; CDC42 (HPRD) [PMID 14676191]; CHAT (HPRD) [PMID 15381704]; CTNNB1 (BioGRID) [PMID 25639486]; CYTH2 (HPRD) [PMID 10531036]; DAB2 (BioGRID/HPRD) [PMID 10542228]; DDX39A (BioGRID) [PMID 32393512]; DNAJA1 (IntAct/BioGRID) [PMID 31980649]; DNAJC10 (IntAct/BioGRID) [PMID 32707033]; DNAJC5 (BioGRID) [PMID 29167402]; DVL2 (HPRD) [PMID 12958364]; EIF4E (HPRD) [PMID 8662663]; EPHB1 (BioGRID) [PMID 20395553]; EXOC5 (IntAct/BioGRID/HPRD) [PMID 16713569]; FAM167A (IntAct) [PMID 32814053].
PRKCG interacts with FBXO7 (BioGRID) [PMID 27503909]; G6PD (IntAct/BioGRID) [PMID 31980649]; GABRA1 (BioGRID/HPRD) [PMID 12091471]; GABRA4 (BioGRID/HPRD) [PMID 12091471]; GFAP (BioGRID) [PMID 20395553]; GJA1 (HPRD) [PMID 10871288]; GJA3 (HPRD) [PMID 15467523]; GRIA4 (BioGRID/HPRD) [PMID 12471040]; GRIN1 (HPRD) [PMID 10862698]; GRIN2B (HPRD) [PMID 12147342]; GRIN2D (HPRD) [PMID 10862698]; GRK2 (HPRD) [PMID 11042191]; GRM5 (HPRD) [PMID 15894802]; GSK3A (BioGRID/HPRD) [PMID 11035810, 11884598]; HABP4 (HPRD) [PMID 14699138]; HSP90AA1 (IntAct/BioGRID) [PMID 22939624, 31980649]; HSP90AB1 (IntAct/BioGRID) [PMID 22939624, 31980649]; HSP90AB2P (IntAct/BioGRID) [PMID 31980649]; HSPA1A (BioGRID) [PMID 31980649]; HSPA1B (BioGRID) [PMID 31980649]; HSPA4 (BioGRID) [PMID 20395553]; HSPA6 (IntAct/BioGRID) [PMID 31980649]; HSPA7 (IntAct/BioGRID) [PMID 31980649]; HSPA8 (IntAct/BioGRID) [PMID 31980649]; HSPB1 (IntAct/BioGRID) [PMID 31980649].
PRKCG interacts with HSPD1 (IntAct/BioGRID) [PMID 31980649]; IBTK (BioGRID) [PMID 21482705]; IRS1 (HPRD) [PMID 15364919]; ITGB2 (BioGRID) [PMID 11700305]; IVNS1ABP (IntAct/BioGRID) [PMID 31980649]; KRT19 (IntAct) [PMID 32814053]; LONP1 (IntAct/BioGRID) [PMID 31980649]; LTBP1 (IntAct/BioGRID) [PMID 31980649]; MAPT (BioGRID) [PMID 11104762]; MARK4 (HPRD) [PMID 14676191]; NOXA1 (IntAct/BioGRID/HPRD) [PMID 16713569]; NRGN (HPRD) [PMID 8080473]; NUMB (HPRD) [PMID 17203073]; OCLN (HPRD) [PMID 11502742]; PA2G4 (HPRD) [PMID 11325528]; PARD3 (HPRD) [PMID 14676191]; PARD6A (HPRD) [PMID 14676191]; PARD6B (HPRD) [PMID 14676191]; PCK2 (IntAct/BioGRID) [PMID 31980649]; PDLIM5 (HPRD) [PMID 8940095]; PEBP1 (HPRD) [PMID 14654844]; PIAS1 (IntAct) [PMID 32814053]; PICK1 (IntAct/BioGRID/HPRD) [PMID 16713569]; PKHD1 (HPRD) [PMID 14676191]; PNMA1 (HPRD) [PMID 14676191].
PRKCG interacts with PPP1R14A (HPRD) [PMID 15003508]; PRKCA (IntAct/BioGRID) [PMID 28514442, 31980649, 32707033, 33961781]; PRKCB (IntAct/BioGRID) [PMID 32707033]; PRKN (BioGRID) [PMID 35509820]; PRPS1 (IntAct/BioGRID) [PMID 31980649]; PRPS2 (IntAct/BioGRID) [PMID 31980649]; PRPSAP1 (IntAct/BioGRID) [PMID 31980649]; PRPSAP2 (IntAct/BioGRID) [PMID 31980649]; PTPN1 (IntAct) [PMID 17092689]; RAB8A (IntAct) [PMID 32227113]; RANBP10 (BioGRID) [PMID 20395553]; RANBP9 (BioGRID) [PMID 20395553]; RCN2 (IntAct/BioGRID) [PMID 31980649]; RGS2 (BioGRID/HPRD) [PMID 11063746]; RIGI (BioGRID) [PMID 22114345]; SAMD3 (IntAct) [PMID 32814053]; SCN3A (BioGRID) [PMID 20395553]; SDC2 (BioGRID/HPRD) [PMID 9244383]; SFN (IntAct) [PMID 36931259]; SLC25A3 (IntAct/BioGRID) [PMID 31980649]; SLC25A5 (IntAct/BioGRID) [PMID 31980649]; SMURF1 (BioGRID) [PMID 20804422]; STIP1 (IntAct/BioGRID) [PMID 31980649]; STXBP1 (HPRD) [PMID 8631738]; TCF25 (IntAct/BioGRID) [PMID 31980649].
PRKCG interacts with TCP10L (IntAct) [PMID 32814053]; TIAM1 (BioGRID/HPRD) [PMID 10212259]; TOP2A (BioGRID/HPRD) [PMID 7499337]; TRIM5 (BioGRID) [PMID 20395553]; TUBB4B (IntAct/BioGRID) [PMID 31980649]; UBE2T (BioGRID) [PMID 28162934]; VTN (HPRD) [PMID 9030777]; YWHAB (HPRD) [PMID 14676191]; YWHAE (IntAct/HPRD) [PMID 15459208, 36931259]; YWHAG (BioGRID/HPRD) [PMID 10433554].